Organism: Rattus norvegicus
Source: miEAA, GO Annotations indirect mature

microRNAs (1):
- rno-miR-17-5p

microRNA set: messenger ribonucleoprotein complex (GO:1990124)
